# negative regulation of glial cell apoptotic process

Organism: Mus musculus
Source: Gene Ontology annotations
Aspect: biological process
Evidence codes: IEA electronic annotation; IMP mutant phenotype; ISO sequence orthology; ISS sequence or structural similarity

Any process that stops, prevents, or reduces the frequency, rate, or extent of glial cell apoptotic process.

Genes annotated directly (10):
- Rad21 (RAD21 cohesin complex component): involved in, ISO; IEA
- Trem2 (triggering receptor expressed on myeloid cells 2): involved in, IMP (part of cellular response to lipopolysaccharide; occurs in microglial cell) PMID:29663649
- Prkci (protein kinase C, iota): involved in, ISS; IEA; ISO
- Prkcd (protein kinase C, delta): involved in, ISS; IEA; ISO
- Prkca (protein kinase C, alpha): involved in, ISS; ISO
- Ccl2 (C-C motif chemokine ligand 2): involved in, ISO
- Traf2 (TNF receptor-associated factor 2): involved in, ISO; IEA
- Prkch (protein kinase C, eta): involved in, ISS; IEA; ISO
- Gdnf (glial cell line derived neurotrophic factor): involved in, ISO
- Dll1 (delta like canonical Notch ligand 1): involved in, IMP PMID:23688253

Further genes annotated to more specific terms (2):
Gas6, Igf1

Identifier: GO:0034351
Synonyms: down regulation of glial cell apoptosis; down-regulation of glial cell apoptosis; downregulation of glial cell apoptosis
Parent terms: is a regulation of glial cell apoptotic process; is a negative regulation of apoptotic process
Regulates: negatively regulates glial cell apoptotic process
Child terms with annotated genes: negative regulation of oligodendrocyte apoptotic process (2)
